Organism: Homo sapiens
Source: Harmonizome dataset DISEASES Text-mining Gene-Disease Association Evidence Scores
Set type: disease
Association: gene-disease associations from automated text-mining of biomedical literature
Measurement: association by text-mining

Genes (752):
CD4, ADA, TMSB10, TNF, ESX1, SLC11A1, HSPD1, TNFRSF1B, TLR2, ALB, CRP, GNLY, TBP, PTBP2, CXCL10, IFNG, PITPNM1, POMC, CD79A, IFNGR1, CD209, PTBP1, IL2, NAT2, CARTPT,
LYZ, IL10, ELF3, SP110, IL12RB1, VDR, CD1B, P2RX7, NELFCD, TIRAP, IL2RA, SMUG1, IL4, IL1B, PRF1, IRGM, HP, HPR, TADA1, TLR4, CCL2, HLA-B, MYD88, TUB, CCR7,
FOXP3, CLEC4E, TLR6, WDFY2, TGFB1, CCR5, ALPG, ALPP, ALPL, CD69, INHA, MRC1, ARL6IP5, CYP2E1, CCL3, TLR1, CD27, EDNRA, CXCL8, DPT, HLA-C, IL12B, HLA-A, CSF2, CXCL9,
GOT1, ICAM3, MGAT4C, AHR, CD86, LMBR1, L3MBTL1, GOT2, OXSM, CYP2B6, NOS2, CD80, IL6, ZNF148, ACE, FTH1, CCL5, IL1RN, FTL, IL17A, OR4F29, FLNC, IL31RA, NAT1, FLNA,
CD1C, CXCR3, TLR9, CD40, AKR7A2, CD68, CD1D, CYP3A4, ARSI, IFNGR2, ITGAM, B2M, PPIG, CORO1A, ARAF, TRIM37, CP, HSPA4, LTF, TES, MC3R, REEP5, MMP1, CCL4, OR10T2,
SFTPB, LAMP1, STAT1, MRM2, IL18, URB1, ZNF134, PER1, ALYREF, HLA-DRB4, NDUFAB1, SDHD, MFRP, DECR1, SLC17A5, PRTN3, FRRS1, GLRXP3, WAPL, TSPO, HAUS6, PRRC2A, FASLG, FYRD1, F2,
ICAM1, SOD2, HACL2, RBM46, HLA-DRB5, AGAP3, CTSZ, TMSB15A, CXCR2, CD40LG, ARG1, TF, NOD2, HLA-DRB1, GSTM1, AVPR2, GZMB, ATG2B, GSTT4, GSTT1, INS, MGARP, CFP, CCL13, IL7,
CD38, NCAM1, SHC2, PGLS, MMP9, RAB33A, CYP2C9, FN1, CD44, CD19, CAMP, DTYMK, AVP, REXO2, CRPPA, CALM3, CALM2, GC, CAT, MMP23B, CALM1, DERA, RPS12, NR2E3, SLC7A13,
IL1A, RLIM, SFTPA2, DGKH, IRF1, IL15, NCR1, SERPINA1, LARS1, SEC14L1, TBX21, GNG8, CCR6, C3, B3GAT1, LEP, KIR2DL1, PTH, CASR, OR10K2, PER2, SZRD1, PGM1, GPR148, OR10R2,
NME4, MBD1, NME3, CD276, IL22, LTA, GLUL, RGMB, SLCO1B1, FEZF1, GZMA, SNRPA, MGAM, ACP3, HLA-E, SLC35A2, CCR2, CARD17P, OR10K1, OR1A1, FEZF2, CARD9, CHD7, AMIGO2, GLB1,
DHFR, MFAP2, TNFRSF1A, ATG9B, GH1, FAM135B, CYP2C19, BTNL2, ITGAE, CLEC4M, CCL8, EED, CTDSP1, TTR, ARRB1, DUSP16, IFNA1, POLRMT, BCHE, DDN, HBA2, SFTPA1, ISYNA1, MARCHF3, USP34,
CXCR5, ZBTB17, REL, SAA1, PLEKHF1, TOLLIP, KIZ, EDNRB, MRAP, HLA-DQA1, ITGAL, STAT4, PTPN12, NVL, LTA4H, PTPRD, CYP51A1, CCR1, SCYL3, TREM1, S100A9, IARS1, UNG, TIMP1, LY75,
MPO, CISH, IDO1, IL7R, PPP1R14A, NEIL3, RBKS, PSTK, GLDC, MMUT, MYO3B, FMO2, GPANK1, G6PD, GABRD, IL23A, ADK, CTLA4, ANO9, BANF1, PAQR8, SACK1D, TLR8, PKP3, GBP4,
GGT1, PID1, ENO2, GATA3, CAMKV, CYBB, NCR3, CCL3L1, PIM2, MDH2, DCSTAMP, LCK, AADACL3, CYP27B1, PKD2L1, NME2, METAP1, CXCL13, HRC, SPP1, CPN1, IRF9, PTPN22, RPL13, IL5,
XCL1, ERAS, TP63, MDH1, PRDX5, NEIL2, FCGR1A, UBE2L6, SLC11A2, ACSL1, FGFBP2, NDUFA5, TBCC, RAB24, SLAMF1, EREG, CCL20, ANXA4, OR5K1, DEFB129, STX6, HAUS3, KIR3DL2, DCPS, KDM8,
CD83, DYNLRB2, CSN1S1, SCP2, GPR162, PPIL2, CXCR1, CTSS, RPE65, PHGDH, DNAH8, CD248, NLRP3, CREM, SERPINC1, ARRB2, ART5, PLA2G15, ABCB1, GSTA2, LARGE1, MCM8, NOVA2, ZBTB12, DAZAP2,
MIF, DEFB4A, TENT5A, CFD, HSF2, DEFB103A, CTSC, HLA-DQB3, PHF5A, PTPN11, PNPO, MAP2K3, MARCO, HGS, BPI, SDCBP, NENF, ABCB6, RPL27, SHMT1, IDH3G, TOX, MYBBP1A, ACP1, COX6CP4,
CYP2A6, XCL2, AASDHPPT, PRAMEF6, FRY, MRC2, NADK, PTGS2, WIPF2, MAF1, HSPE1, IDH3A, CDK2AP1, MMP2, SCARB2, KLRC1, FYB1, CTSB, JPT1, ECI2, DUT, SARS1, CHIT1, ACRV1, ATG16L2,
MCRIP2, GSTA3, RSU1, GSTA4, CXCL5, CTSW, SELL, FCGR2C, ART1, AQP10, IGH, GSTA1, PDLIM7, HMCES, GTPBP6, CD36, OR13F1, DEFB103B, CTBS, IDH3B, KLRK1, CCL1, ASL, ACSS2, GALM,
LDHC, ACOT13, KIR2DL2, COPG1, TCHH, STAT6, ABCB8, OPN5, SLC35B4, TNFRSF14, AIM2, KRT75, C5, EEA1, LIPT1, GLO1, CCL19, OR2H2, LCN2, CLPX, PPP1R15B, SCNN1D, BCAP29, SPEN, CLEC4D,
MARCHF1, FOSB, ATP2C1, SLC6A6, HAS1, NR1I2, NR2C2, AHCYL2, FBXO17, IDH2, PMVK, AP2B1, TAS1R1, KLRG1, DHX40, CCL22, SCARB1, SPTB, CD5, MAPK3, CCL4L2, TIMELESS, SLC10A2, PPA1, LAG3,
TXN, SPSB1, GUSB, ADAM9, CLEC2B, DLL1, CCL4L1, OR10A4, PTGR1, CD163, PRDX6, JTB, A1BG, ANXA5, MPIG6B, GPX5, IFITM3, CD244, ACO2, ADSL, GPX4, MIER1, SLPI, TLR3, EMP2,
SAA2, FUT4, MID2, CYP21A2, DUSP14, KLHL27, SEPTIN8, DYNLT1, BTN3A1, HBB, B3GNT3, LAMB3, KIR3DL1, IVD, ODF2, ATP12A, ATF7IP, ATP4A, IL12RB2, CR1, GATM, MMP8, GPX1, DHX9, KRT39,
SYK, PTS, ACTG1, METTL13, LIPE, ELANE, CREB1, PIK3IP1, AKT1, DCLK3, ANKLE1, ACER3, PCLAF, CYP2D7, PSMB9, ABCF2, ZNF436, CD53, ZNF77, ABCA3, ALAS1, EPC2, PLA2G4A, ABCC4, ABCC6,
KRT19, PPID, ZNF197, TRAP1, ANGPTL7, ACTG2, SDC1, REN, HPSE, FBLN5, KCND2, FAM131C, CST6, RERE, CGB7, CGB5, TRAC, CGB3, CGB8, SEPTIN10, CXCL11, LSP1, CLCN6, C11orf40, IRF2,
AMELY, CYP2C8, TRIP10, PRAMEF20, IL18BP, THRA, AMELX, GRP, YME1L1, PIM1, GUK1, GRIK4, THY1, POU3F2, SRGN, TST, PEPD, INSC, LEMD1, METAP2, SLCO6A1, BRCA2, DHPS, CYCS, CD52,
BRCA1, RER1, NPTX2, PTGER4, RHBDF1, SEM1, SLC30A2, F9, ACKR5, ERP44, SRCIN1, SRSF4, KLRF1, ZFP64, RNF139, ACTB, MUC1, SP6, NUBPL, HLX, PDE11A, CD22, CABIN1, AFP, STAM,
FGGY, TOP3A, NAAA, FCHSD2, HAND2, ITGB3, TRIM45, CCL17, FAT3, PASK, EMC3, SLC39A2, ERBB2, IL16, CST4, ABCA1, TUBE1, CHD8, TRIM25, CD7, PXT1, CXCL12, STAT3, DEFA3, KLK3,
ABCB4, ZNF365, IL33, A2M, CD5L, CCL21, COL18A1, GAPDH, PTGDR2, PPT1, CD33, IL10RA, BLOC1S4, WEE1, SLC39A8, TIA1, MAPRE2, PACRG, PLS1, PBX2, MBNL1, GCAT, CANX, EDN1, CCL11,
CD2, MIR197, CD63, CD247, MTR, CST7, FLT1, FBXL20, ABCC3, SEPTIN6, PCDH15, KMT2A, KLRB1, BSG, CD34, MYBPC1, PDZD4, TP73, PIDD1, TNFRSF21, GZMH, CEACAM6, STK39, IFNL2, C4B,
ERV3-1, TP53

Gene set: tuberculosis
A primary bacterial infectious disease that is located_in lungs, located_in lymph nodes, located_in pericardium, located_in brain, located_in pleura or located_in gastrointestinal tract, has_material_basis_in Mycobacterium tuberculosis, which is transmitted_by droplets released into the air when an infected person coughs or sneezes. (Human Disease Ontology, DOID_399)
